# dorsal root ganglion development (GO:1990791)

Organism: Danio rerio
Source: FishEnrichr library GO Biological Process GeneRIF Predicted zscore
Set type: genes predicted for the term from their co-expression with genes already linked to it

Genes (96):
ahr2 akt2 aqp3a atr cav1 cavin1b cd2ap cdh5 cdon cldnb col12a1a col12a1b col18a1a col1a1b col2a1b col4a5 col4a6 creb3l2 cxcl11.1 cxcl8a dlx3b dusp6 eng ephb4b erbb2
erbb3b fbn3 fgfr2 foxo1a frem1b furina gadd45aa gli2a gna12a grhl1 hapln1a hmcn2 hspg2 il6st inppl1a ism1 itga8 itgb1a jag1b jupa kdr kdrl klf6a kremen1 lamb1a
lrp5 lum macf1a mmp11a mmp14a mmp14b mmp15a mmp15b mmp2 myh9a myo18aa myo18ab myo1b myo1cb myo5b net1 notch1b pdgfra pdgfrb piezo1 plxnb2a.1 pmaip1 ppp2r3a prdm1a prdm5
ptgs2a quob rpl5a s1pr2 sdc2 sfrp2 slc20a1b sox5 sox9a sox9b stat3 tfap2c tgfb3 tie1 tp63 trpv4 vclb vgll4b wnt5b wnt9b wwtr1
